Dtx3
Mus musculus, miEAA, NPInter mature

microRNAs (6):
- mmu-miR-126a-5p
- mmu-miR-139-3p
- mmu-miR-183-3p
- mmu-miR-1892
- mmu-miR-222-3p
- mmu-miR-9-3p
